Organism: Gallus gallus
Source: Gene Ontology annotations
Aspect: molecular function
Evidence codes: IBA biological aspect of ancestor; IEA electronic annotation

Genes annotated directly (2):
- NQO1: enables, IEA
- RTN4IP1 (reticulon 4 interacting protein 1): enables, IBA; IEA

GO term: NADH dehydrogenase (quinone) (non-electrogenic) activity
Catalysis of the reaction: NADH + H+ + a quinone = NAD+ + a quinol.
Identifier: GO:0050136
Parent terms: is a NADH dehydrogenase activity; is a NAD(P)H dehydrogenase (quinone) activity
